sulfite oxidase activity
Dictyostelium discoideum, Gene Ontology annotations

Catalysis of the reaction: H2O + O2 + sulfite = H2O2 + H+ + sulfate.

Identifier: GO:0008482
Synonyms: sulphite oxidase activity
Parent terms: is a oxidoreductase activity, acting on a sulfur group of donors, oxygen as acceptor
Aspect: molecular function
Evidence codes: IBA biological aspect of ancestor

Genes annotated directly (1):
- DDB_G0278893 (hypothetical protein): enables, IBA
